Organism: Candida albicans SC5314
Source: Gene Ontology annotations
Aspect: molecular function
Evidence codes: IBA biological aspect of ancestor

Genes annotated directly: enables, IBA (4):
TIM22 TOM40 TOM70 TOM20

GO term: obsolete mitochondrion targeting sequence binding
OBSOLETE. Binding to a mitochondrion targeting sequence, a specific peptide sequence that acts as a signal to localize the protein within the mitochondrion.
Identifier: GO:0030943
Synonyms: mitochondrial targeting sequence binding
